Organism: Homo sapiens
Source: Harmonizome dataset GO Biological Process Annotations
Set type: biological process
Association: gene-biological process associations from curated gene annotations
Measurement: association by literature curation

Genes (56):
- ACHE (acetylcholinesterase (Yt blood group))
- APC (APC regulator of Wnt signaling pathway)
- BAX (BCL2 associated X, apoptosis regulator)
- BMPR1B (bone morphogenetic protein receptor type 1B)
- CACNA1F (calcium voltage-gated channel subunit alpha1 F)
- CEP290 (centrosomal protein 290)
- CHD7 (chromodomain helicase DNA binding protein 7)
- CLCN2 (chloride voltage-gated channel 2)
- CLN8 (CLN8 transmembrane ER and ERGIC protein)
- CRX (cone-rod homeobox)
- DRD4 (dopamine receptor D4)
- GNAT1 (G protein subunit alpha transducin 1)
- GNB1 (G protein subunit beta 1)
- GRM6 (glutamate metabotropic receptor 6)
- HPS1 (HPS1 biogenesis of lysosomal organelles complex 3 subunit 1)
- IFT140 (intraflagellar transport 140)
- IKZF1 (IKAROS family zinc finger 1)
- IL4 (interleukin 4)
- IMPDH2 (inosine monophosphate dehydrogenase 2)
- JMJD6 (jumonji domain containing 6, arginine demethylase and lysine hydroxylase)
- LAMB2 (laminin subunit beta 2)
- LAMC3 (laminin subunit gamma 3)
- LHX2 (LIM homeobox 2)
- LPCAT1 (lysophosphatidylcholine acyltransferase 1)
- MAX (MYC associated transcriptional regulator X)
- MERTK (MER proto-oncogene, tyrosine kinase)
- MYH10 (myosin heavy chain 10)
- NECTIN1 (nectin cell adhesion molecule 1)
- NPHP1 (nephrocystin 1)
- NPHP4 (nephrocystin 4)
- NR2E1 (nuclear receptor subfamily 2 group E member 1)
- NR2E3 (nuclear receptor subfamily 2 group E member 3)
- PAX4 (paired box 4)
- PAX6 (paired box 6)
- PDE6A (phosphodiesterase 6A)
- PDE6B (phosphodiesterase 6B)
- PFDN5 (prefoldin subunit 5)
- POU4F2 (POU class 4 homeobox 2)
- PRPH2 (peripherin 2)
- RD3 (RD3 regulator of GUCY2D)
- RET (ret proto-oncogene)
- RHO (rhodopsin)
- RP1 (RP1 axonemal microtubule associated)
- RPGRIP1 (RPGR interacting protein 1)
- RRM1 (ribonucleotide reductase catalytic subunit M1)
- SAXO6 (stabilizer of axonemal microtubules 6)
- SERPINF1 (serpin family F member 1)
- SKI (SKI proto-oncogene)
- SLC4A5 (solute carrier family 4 member 5)
- SOX8 (SRY-box transcription factor 8)
- SOX9 (SRY-box transcription factor 9)
- TGIF1 (TGFB induced factor homeobox 1)
- TUB (TUB bipartite transcription factor)
- TULP1 (TUB like protein 1)
- VAX2 (ventral anterior homeobox 2)
- ZNF513 (zinc finger protein 513)

Gene set: retina development in camera-type eye
The process whose specific outcome is the progression of the retina over time, from its formation to the mature structure. The retina is the innermost layer or coating at the back of the eyeball, which is sensitive to light and in which the optic nerve terminates. (Gene Ontology, GO_0060041)
Link: http://amigo.geneontology.org/amigo/term/GO:0060041
